# glutamate receptor activity

Organism: Canis lupus familiaris
Source: Gene Ontology annotations
Aspect: molecular function
Evidence codes: IBA biological aspect of ancestor; IEA electronic annotation

Combining with glutamate and transmitting the signal from one side of the membrane to the other to initiate a change in cell activity.

Genes annotated directly (2):
- GRIN3A (glutamate ionotropic receptor NMDA type subunit 3A): enables, IBA
- GRIN3B (glutamate ionotropic receptor NMDA type subunit 3B): enables, IBA

Genes annotated directly: enables, IEA (7):
GRM4, GRM6, GRM5, GRM7, GRM3, GRM1, GRM2

Further genes annotated to more specific terms (14):
GRIN2B, GRIK5, GRIA1, GRID2, GRIK2, GRID1, GRIA3, GRIA2, GRIN2D, GRIK3, GRM8, GRIN2C, GRIN2A, GRIN1

Identifier: GO:0008066
Parent terms: is a transmembrane signaling receptor activity
Child terms with annotated genes: glutamate-gated receptor activity (15); G protein-coupled glutamate receptor activity (9)
